# Somites

Organism: Mus musculus
Source: miEAA, miRWalk Organs mature

microRNAs (3):
- mmu-miR-363-3p
- mmu-miR-153-3p
- mmu-miR-137-3p
